AFF1
Homo sapiens, Enrichr library Enrichr Submissions TF-Gene Coocurrence

Set type: genes that most often occur with a transcription factor in gene lists submitted by users
Resource: http://amp.pharm.mssm.edu/Enrichr

Genes (299):
FOS, PALLD, DLC1, NEAT1, STAT1, SPEN, NCOA2, CDKN1A, PXDN, SLC6A6, ZFP36L2, CLIC4, CEBPB, CUX1, ZMIZ1, TNS1, AURKB, ZFP36L1, PTP4A3, KAT6B, IGF2R, ST3GAL1, BPTF, FOXO3, APP,
HIVEP2, LIMA1, AKAP13, NAV2, GLUL, PRNP, FOSL2, MT2A, ELL2, EGFR, TGFBR2, NCOA3, JUN, WASF2, MTUS1, MBNL2, NCOR2, ABCA1, ITM2C, CD9, TGFBR3, BCL2L11, PRKCSH, LNPEP, HIPK2,
DPYSL2, ARHGEF3, VCL, BTG1, TLE3, HOOK1, IRF1, ABHD2, IQSEC1, MAN2A1, EP300, FGFR1, THBS1, VEGFA, EPAS1, NFKBIZ, MYO10, CXCL10, DNPEP, SORL1, PFKFB3, ARID1A, MALAT1, IGF1R, TET2,
SVIL, LITAF, CREBBP, SPATA13, MACF1, FN1, TRIO, AFF4, TIPARP, IQGAP1, CDK6, DUSP1, SYNE2, ID3, KIF1B, ARID1B, CFLAR, B4GALT1, ARHGAP26, LRIG1, BCL2, NR3C1, KMT2C, WDFY3, LCOR,
SATB1, DUSP5, SPTBN1, MYH9, JAK1, DST, MYCBP2, IQGAP2, BMPR2, KLF4, PICALM, RBM47, MAP3K1, PTPRJ, SASH1, CD44, NFE2L2, BHLHE40, NFKBIA, ABLIM1, SDC4, EZR, MSI2, ANK1, ZEB2,
PIK3R1, FRMD4A, JAG1, CTDSP2, ETS1, RNF213, TIMP3, FOXN3, NFIL3, ERRFI1, ETV6, ATP8A1, HOOK3, VIM, ARRDC3, NFIA, CCND1, PLEC, PKN1, CBLB, BACH1, CHD7, ASH1L, ADD3, KLF3,
ECE1, CHD6, KLF9, STAT3, PLPP3, AHNAK, ZBTB16, TRIB1, DUSP6, MBNL1, CEMIP2, KAT2B, DDIT4, COLEC11, PDLIM5, NIBAN1, CITED2, EGR1, ATXN1, TNS3, RAPGEF2, PDE4B, RHOB, VPS13C, KLHL24,
CREB3L2, TNFAIP3, NFIB, CERS6, PRG2, LRRFIP1, JMJD1C, MED13L, HOOK2, CPEB4, ANXA2, GSN, FKBP5, TGM2, NIPBL, PDPK1, RBMS1, MTSS1, UTRN, TCF7L2, ATF7IP, ZFHX3, CELSR1, TRAF3, COBLL1,
PSD3, TRPS1, IRS2, TLE4, LIFR, PIM1, HIPK3, ZBTB20, SMAD3, ITPR2, FOXO1, JUNB, ATP2B4, ACSL1, HECA, CCND2, SLC38A2, SH3PXD2A, ITPR1, KLF13, HSPB1, JARID2, FGFR2, IL6ST, ZMYND8,
NRIP1, LPP, FAT1, ANKRD11, NEDD4L, MCL1, SGMS1, ANK3, MAST4, WNK1, HHAT, CHD2, SRCAP, PDE4DIP, NOTCH2, FLNB, RUNX1, GADD45A, ASAP1, BMP2K, CRIM1, SORBS1, BBX, LAMC1, ETS2,
GADD45G, CHEK2, CHD9, EFNA2, KLF6, B2M, ID2, BCL6, DDR2, LPIN1, TACC1, TXNIP, ITGA6, NFAT5, FNDC3B, MYOF, GSE1, BAZ2B, IRF2BP2, GADD45B, PIGU, SGK1, NDRG1, ZC3HAV1, SLC2A1,
RREB1, FOXP1, TEAD1, MRTFA, TCF4, ERBIN, HIF1A, SOX4, ARID5B, NEDD9, RERE, TSC22D3, POLR1G, MYC, ZFP36, TNRC6B, TGIF1, RORA, ATF3, SMAD7, BTG2, SMARCA2, FRYL, MED13
